NEK2 (NIMA related kinase 2)
Homo sapiens, KEA3, HIPPIE library

Content: binding partners from HIPPIE

Interacting proteins (50):
ANAPC1, ANAPC15, ANAPC4, ANAPC7, BFSP2, BUB1B, CCDC85A, CDC16, CDC20, CDC23, CDC26, CDC27, CDH1, CEP250, CHEK1, CLEC4C, CSN2, CTNNB1, DCTN1, DPP9, DTD1, EDRF1, EIF4A2, FANCA, FUNDC2,
FZR1, GIT1, HDIP1, IFT140, IMMT, KIF24, MAD1L1, MAD2L1, MAPK1, MCC, NDC80, NEK11, NEK2, ODF2, PDE4DIP, PPP1CA, PPP1CC, PPP1R2, PTPRD, RHOB, RITA1, SINHCAF, SPTBN4, TCF25, TPM3
